GO term: vibrational conductance of sound to the inner ear
Species: Mus musculus
Database: Gene Ontology annotations
Description: The transmission of vibrations via ossicles to the inner ear.
Identifier: GO:0055127
Parent terms: is a multicellular organismal process; part of sensory perception of sound
Aspect: biological process
Evidence codes: IMP mutant phenotype

Genes annotated directly (2):
- Otog (otogelin): acts upstream of or within, IMP PMID:31776257
- Otogl (otogelin-like): acts upstream of or within, IMP PMID:31776257
